# positive regulation of cardiac muscle hypertrophy (GO:0010613)

Organism: Rattus norvegicus
Source: miEAA, GO Annotations mature

microRNAs (1):
- rno-miR-155-5p
